Relations of Homo sapiens CFTR in curated interaction databases, through Pathway Commons (part 2 of 5)

CFTR interacts with DDT (IntAct) [PMID 36012204]; DDX1 (IntAct) [PMID 29924966, 36012204]; DDX17 (IntAct) [PMID 36012204]; DDX18 (IntAct) [PMID 36012204]; DDX19A (IntAct) [PMID 35156780, 36012204]; DDX20 (IntAct) [PMID 35156780, 36012204]; DDX21 (IntAct) [PMID 29924966, 36012204]; DDX27 (IntAct) [PMID 36012204]; DDX39A (IntAct) [PMID 36012204]; DDX39B (IntAct) [PMID 31324722, 36012204]; DDX3X (IntAct) [PMID 29924966, 31324722, 36012204]; DDX41 (IntAct) [PMID 36012204]; DDX46 (IntAct) [PMID 36012204]; DDX47 (IntAct) [PMID 36012204]; DDX49 (IntAct) [PMID 36012204]; DDX5 (IntAct) [PMID 29924966, 36012204]; DDX50 (IntAct) [PMID 36012204]; DDX52 (IntAct) [PMID 36012204]; DDX54 (IntAct) [PMID 36012204]; DDX56 (IntAct) [PMID 36012204]; DDX6 (IntAct) [PMID 36012204]; DEDD (IntAct) [PMID 36012204]; DEF8 (IntAct) [PMID 35156780]; DEFB119 (IntAct) [PMID 35156780]; DEGS1 (IntAct) [PMID 35156780].
CFTR interacts with DEK (IntAct) [PMID 29924966]; DENND4C (IntAct) [PMID 26618866]; DENR (IntAct) [PMID 36012204]; DEPDC7 (IntAct) [PMID 36012204]; DERL1 (IntAct/BioGRID/HPRD) [PMID 16901789, 16954204, 18555783, 26618866, 34686332, 36012204]; DERL2 (IntAct/BioGRID) [PMID 26618866]; DES (IntAct/BioGRID) [PMID 26618866]; DFFA (IntAct) [PMID 36012204]; DGKA (IntAct) [PMID 26618866]; DGKE (IntAct) [PMID 36012204]; DHCR7 (IntAct) [PMID 26618866, 31324722, 36012204]; DHFR (IntAct) [PMID 36012204]; DHRS2 (IntAct) [PMID 26618866]; DHRS7 (IntAct) [PMID 36012204]; DHRS7B (IntAct) [PMID 26618866, 36012204]; DHX15 (IntAct) [PMID 36012204]; DHX29 (IntAct) [PMID 36012204]; DHX30 (IntAct) [PMID 35156780, 36012204]; DHX33 (IntAct) [PMID 36012204]; DHX36 (IntAct) [PMID 36012204]; DHX57 (IntAct) [PMID 36012204]; DHX9 (IntAct) [PMID 29924966, 31324722, 36012204]; DIAPH1 (IntAct) [PMID 31324722, 36012204]; DIAPH3 (IntAct) [PMID 36012204]; DICER1 (IntAct) [PMID 36012204].
CFTR interacts with DIMT1 (IntAct) [PMID 36012204]; DIS3 (IntAct) [PMID 36012204]; DLAT (IntAct) [PMID 36012204]; DLD (IntAct) [PMID 26618866, 36012204]; DLG1 (IntAct) [PMID 36012204]; DLGAP3 (IntAct) [PMID 26618866]; DLST (IntAct/BioGRID) [PMID 26618866, 36012204]; DLX6 (IntAct) [PMID 35156780]; DMD (IntAct) [PMID 36012204]; DNAAF5 (IntAct) [PMID 36012204]; DNAJA1 (IntAct/BioGRID/HPRD) [PMID 10075921, 11146634, 17110338, 26618866, 29924966, 31324722 and 1 more]; DNAJA2 (IntAct/BioGRID) [PMID 17110338, 26618866, 31324722, 36012204]; DNAJA3 (IntAct) [PMID 31324722, 36012204]; DNAJB1 (IntAct/BioGRID) [PMID 10075921, 17110338, 26618866, 36012204]; DNAJB11 (IntAct) [PMID 36012204]; DNAJB12 (IntAct/BioGRID) [PMID 26618866, 36012204]; DNAJB14 (IntAct) [PMID 26618866, 35156780]; DNAJB2 (IntAct/BioGRID) [PMID 26618866, 31324722]; DNAJB3 (IntAct) [PMID 26618866]; DNAJB4 (IntAct) [PMID 36012204]; DNAJB5 (IntAct) [PMID 26618866]; DNAJB6 (IntAct/BioGRID) [PMID 26618866, 36012204]; DNAJC1 (IntAct) [PMID 35156780, 36012204]; DNAJC10 (IntAct) [PMID 36012204]; DNAJC11 (IntAct) [PMID 36012204].
CFTR interacts with DNAJC13 (IntAct) [PMID 36012204]; DNAJC16 (IntAct) [PMID 26618866]; DNAJC5 (BIND/IntAct/BioGRID/HPRD) [PMID 12039948, 16857740, 36012204]; DNAJC7 (IntAct) [PMID 26618866, 36012204]; DNM1L (IntAct) [PMID 36012204]; DNM2 (IntAct/BioGRID) [PMID 26618866, 36012204]; DNPEP (IntAct) [PMID 29924966]; DNTTIP2 (IntAct) [PMID 36012204]; DOCK10 (IntAct) [PMID 35156780]; DOCK7 (IntAct) [PMID 29924966, 31324722, 36012204]; DPCD (IntAct) [PMID 36012204]; DPF3 (IntAct) [PMID 35156780]; DPM1 (IntAct/BioGRID) [PMID 26618866, 31324722, 36012204]; DPP7 (IntAct) [PMID 35156780]; DPPA3 (IntAct) [PMID 35156780]; DPYSL2 (IntAct) [PMID 36012204]; DQX1 (IntAct) [PMID 35156780]; DRG1 (IntAct) [PMID 31324722, 35156780, 36012204]; DRG2 (IntAct) [PMID 36012204]; DSC1 (IntAct/BioGRID) [PMID 26618866, 31324722, 36012204]; DSC2 (IntAct) [PMID 36012204]; DSC3 (IntAct) [PMID 36012204]; DSG1 (IntAct) [PMID 22038833, 36012204]; DSG2 (IntAct) [PMID 29924966, 36012204]; DSP (IntAct/BioGRID) [PMID 26618866, 29924966, 36012204].
CFTR interacts with DST (IntAct) [PMID 29924966, 36012204]; DSTN (IntAct/BioGRID) [PMID 26618866, 29924966, 31324722, 35156780]; DTL (BioGRID) [PMID 17110338]; DTNA (IntAct) [PMID 36012204]; DTYMK (IntAct) [PMID 36012204]; DUSP7 (IntAct) [PMID 35156780]; DVL2 (IntAct) [PMID 36012204]; DYM (IntAct/BioGRID) [PMID 26618866]; DYNC1H1 (IntAct/BioGRID) [PMID 26618866, 29924966, 36012204]; DYNC1I2 (IntAct) [PMID 36012204]; DYNC1LI1 (IntAct) [PMID 26618866, 36012204]; DYNC1LI2 (IntAct/BioGRID) [PMID 26618866, 36012204]; DYNC2H1 (IntAct) [PMID 36012204]; DYNLL1 (IntAct) [PMID 29924966, 36012204]; DYNLL2 (IntAct) [PMID 36012204]; DYNLRB1 (IntAct) [PMID 36012204]; DYNLT1 (IntAct) [PMID 36012204]; EARS2 (IntAct) [PMID 36012204]; EBNA1BP2 (IntAct/BioGRID) [PMID 26618866]; EBP (IntAct) [PMID 26618866, 29924966]; ECE1 (IntAct) [PMID 36012204]; ECHDC1 (IntAct) [PMID 36012204]; ECHS1 (IntAct) [PMID 29924966]; ECI2 (IntAct/BioGRID) [PMID 26618866, 29924966, 36012204]; ECPAS (IntAct) [PMID 26618866, 36012204].
CFTR interacts with EDC3 (IntAct) [PMID 36012204]; EDC4 (IntAct) [PMID 36012204]; EDF1 (IntAct) [PMID 35156780, 36012204]; EEA1 (IntAct/BioGRID) [PMID 23686137, 29924966, 36012204]; EEF1A1 (IntAct) [PMID 31324722]; EEF1A1P5 (IntAct) [PMID 36012204]; EEF1A2 (IntAct) [PMID 29924966]; EEF1B2 (IntAct/BioGRID) [PMID 26618866, 36012204]; EEF1D (IntAct) [PMID 31324722, 36012204]; EEF1E1 (IntAct) [PMID 36012204]; EEF1G (IntAct) [PMID 29924966, 31324722, 36012204]; EEF2 (IntAct/BioGRID) [PMID 26618866, 29924966, 36012204]; EEFSEC (IntAct) [PMID 36012204]; EEIG1 (IntAct) [PMID 35156780]; EFCAB11 (IntAct) [PMID 35156780]; EFHD2 (IntAct) [PMID 36012204]; EFNB1 (IntAct) [PMID 36012204]; EFNB2 (IntAct) [PMID 36012204]; EFNB3 (IntAct) [PMID 36012204]; EFTUD2 (IntAct) [PMID 31324722, 36012204]; EGFR (IntAct/BioGRID) [PMID 26618866, 36012204]; EGLN1 (IntAct) [PMID 36012204]; EGLN3 (IntAct) [PMID 35156780]; EHBP1 (IntAct) [PMID 36012204]; EHD1 (IntAct/BioGRID) [PMID 26618866, 29924966, 36012204].
CFTR interacts with EHD4 (IntAct) [PMID 36012204]; EIF2A (IntAct) [PMID 36012204]; EIF2AK2 (IntAct) [PMID 36012204]; EIF2B1 (IntAct) [PMID 36012204]; EIF2B2 (IntAct) [PMID 36012204]; EIF2B4 (IntAct/BioGRID) [PMID 26618866]; EIF2D (IntAct) [PMID 36012204]; EIF2S1 (IntAct) [PMID 31324722, 36012204]; EIF2S2 (IntAct) [PMID 31324722]; EIF2S3 (IntAct) [PMID 31324722, 36012204]; EIF2S3B (IntAct) [PMID 31324722]; EIF3A (IntAct/BioGRID) [PMID 26618866, 31324722, 36012204]; EIF3B (IntAct) [PMID 31324722, 36012204]; EIF3C (IntAct) [PMID 36012204]; EIF3D (IntAct) [PMID 36012204]; EIF3E (IntAct/BioGRID) [PMID 26618866, 31324722, 36012204]; EIF3F (IntAct/BioGRID) [PMID 26618866, 36012204]; EIF3G (IntAct) [PMID 36012204]; EIF3H (IntAct) [PMID 29924966, 36012204]; EIF3I (IntAct/BioGRID) [PMID 26618866, 36012204]; EIF3J (IntAct) [PMID 36012204]; EIF3K (IntAct/BioGRID) [PMID 26618866, 29924966, 36012204]; EIF3L (IntAct/BioGRID) [PMID 26618866, 36012204]; EIF3M (IntAct/BioGRID) [PMID 26618866, 36012204]; EIF4A1 (IntAct) [PMID 36012204].
CFTR interacts with EIF4A3 (IntAct) [PMID 31324722, 36012204]; EIF4B (IntAct) [PMID 36012204]; EIF4E (IntAct) [PMID 36012204]; EIF4E3 (IntAct) [PMID 35156780]; EIF4G1 (IntAct) [PMID 31324722, 36012204]; EIF4G2 (IntAct) [PMID 36012204]; EIF4G3 (IntAct) [PMID 36012204]; EIF4H (IntAct) [PMID 36012204]; EIF5 (IntAct) [PMID 31324722, 36012204]; EIF5A (IntAct/BioGRID) [PMID 26618866, 36012204]; EIF6 (IntAct) [PMID 26618866, 29924966, 31324722]; ELAVL1 (IntAct) [PMID 31324722, 36012204]; ELMOD2 (IntAct) [PMID 36012204]; ELOB (IntAct/BioGRID) [PMID 17110338, 26618866, 29924966, 31324722]; ELOC (IntAct/BioGRID) [PMID 17110338, 26618866, 29924966, 31324722]; ELOVL5 (IntAct) [PMID 26618866]; ELP1 (IntAct) [PMID 36012204]; EMC1 (IntAct) [PMID 36012204]; EMC2 (IntAct/BioGRID) [PMID 17110338, 36012204]; EMC3 (IntAct) [PMID 36012204]; EMC4 (IntAct) [PMID 36012204]; EMC7 (IntAct) [PMID 36012204]; EMC8 (IntAct) [PMID 36012204]; EMD (IntAct/BioGRID) [PMID 17110338, 26618866, 31324722, 36012204]; EMG1 (IntAct) [PMID 35156780].
CFTR interacts with ENAH (IntAct) [PMID 36012204]; ENO1 (IntAct/BioGRID) [PMID 26618866, 29924966, 31324722, 36012204]; ENPP5 (IntAct) [PMID 35156780]; ENSA (IntAct) [PMID 36012204]; ENTPD4 (IntAct) [PMID 26618866]; EPB41 (IntAct) [PMID 36012204]; EPB41L2 (IntAct) [PMID 36012204]; EPB41L3 (IntAct) [PMID 36012204]; EPB41L5 (IntAct) [PMID 36012204]; EPCAM (IntAct/BioGRID) [PMID 17110338, 26618866]; EPHA2 (IntAct) [PMID 36012204]; EPHB4 (IntAct) [PMID 36012204]; EPHX1 (IntAct) [PMID 35156780, 36012204]; EPN1 (IntAct) [PMID 36012204]; EPN2 (IntAct) [PMID 36012204]; EPO (IntAct) [PMID 35156780]; EPPK1 (IntAct/BioGRID) [PMID 26618866, 29924966, 36012204]; EPRS1 (IntAct/BioGRID) [PMID 26618866, 29924966, 31324722, 36012204]; EPS15 (IntAct) [PMID 36012204]; EPS15L1 (IntAct) [PMID 36012204]; EPS8 (IntAct/BioGRID) [PMID 17110338, 36012204]; EPS8L2 (IntAct) [PMID 29924966]; ERAL1 (IntAct) [PMID 36012204]; ERAP1 (IntAct/BioGRID) [PMID 26618866]; ERBB2 (IntAct) [PMID 36012204].
CFTR interacts with ERBIN (IntAct/BioGRID) [PMID 17110338, 31324722, 36012204]; ERC1 (IntAct) [PMID 36012204]; ERCC6L (IntAct) [PMID 36012204]; EREG (IntAct) [PMID 35156780]; ERGIC1 (IntAct) [PMID 26618866]; ERH (IntAct/BioGRID) [PMID 26618866, 29924966, 36012204]; ERICH5 (IntAct) [PMID 35156780]; ERLIN1 (IntAct/BioGRID) [PMID 17110338, 26618866, 36012204]; ERLIN2 (IntAct/BioGRID) [PMID 17110338, 26618866, 31324722, 36012204]; ERMAP (IntAct) [PMID 35156780]; ERO1A (IntAct) [PMID 36012204]; ERP29 (IntAct) [PMID 36012204]; ERP44 (IntAct) [PMID 31324722, 36012204]; ESYT1 (IntAct/BioGRID) [PMID 17110338, 26618866, 36012204]; ESYT2 (IntAct/BioGRID) [PMID 26618866, 29924966, 31324722, 36012204]; ETF1 (IntAct) [PMID 36012204]; ETFA (IntAct) [PMID 26618866, 35156780, 36012204]; ETFB (IntAct) [PMID 36012204]; EVI5L (IntAct) [PMID 26618866]; EVL (IntAct) [PMID 35156780]; EVPL (IntAct) [PMID 31324722]; EWSR1 (IntAct) [PMID 31324722, 36012204]; EXD2 (IntAct) [PMID 36012204]; EXO1 (IntAct) [PMID 17110338]; EXOC1 (IntAct) [PMID 36012204].
CFTR interacts with EXOC2 (IntAct) [PMID 26618866]; EXOC3 (IntAct) [PMID 36012204]; EXOC4 (IntAct/BioGRID) [PMID 26618866, 31324722, 36012204]; EXOC5 (IntAct) [PMID 36012204]; EXOC7 (IntAct/BioGRID) [PMID 26618866, 36012204]; EXOC8 (IntAct/BioGRID) [PMID 26618866, 36012204]; EXOSC10 (IntAct) [PMID 36012204]; EXOSC6 (IntAct/BioGRID) [PMID 26618866]; EZR (IntAct/BioGRID/HPRD) [PMID 10893422, 26618866, 29924966, 31324722, 36012204]; F11R (IntAct) [PMID 36012204]; F3 (IntAct) [PMID 29924966]; FAAP100 (IntAct) [PMID 35156780]; FABP2 (IntAct) [PMID 35156780]; FABP5 (IntAct/BioGRID) [PMID 26618866, 36012204]; FADS2 (IntAct) [PMID 36012204]; FAF1 (IntAct) [PMID 36012204]; FAF2 (IntAct/BioGRID) [PMID 26618866, 29924966, 31324722, 36012204]; FAM114A2 (IntAct) [PMID 36012204]; FAM120A (IntAct/BioGRID) [PMID 17110338, 36012204]; FAM120B (IntAct) [PMID 36012204]; FAM171A2 (IntAct) [PMID 36012204]; FAM210A (IntAct) [PMID 26618866]; FAM222A (IntAct) [PMID 35156780]; FAM234B (IntAct) [PMID 36012204]; FAM32A (IntAct) [PMID 31324722].
CFTR interacts with FAM83D (IntAct) [PMID 29924966]; FAM8A1 (IntAct) [PMID 36012204]; FAM91A1 (IntAct) [PMID 26618866]; FAM98A (IntAct) [PMID 36012204]; FAM98B (IntAct) [PMID 36012204]; FAM9C (IntAct) [PMID 35156780]; FANCB (IntAct) [PMID 35156780]; FANCI (IntAct) [PMID 36012204]; FAR1 (IntAct/BioGRID) [PMID 26618866, 36012204]; FARSA (IntAct/BioGRID) [PMID 17110338, 36012204]; FARSB (IntAct) [PMID 36012204]; FASN (IntAct/BioGRID) [PMID 26618866, 31324722, 36012204]; FASTKD2 (IntAct) [PMID 35156780, 36012204]; FAT1 (IntAct) [PMID 17110338]; FBL (IntAct) [PMID 29924966, 31324722, 36012204]; FBLIM1 (IntAct) [PMID 31324722, 36012204]; FBXO11 (IntAct) [PMID 35156780]; FBXO21 (IntAct/BioGRID) [PMID 26618866]; FBXO22 (IntAct) [PMID 29924966]; FCGR3A (IntAct) [PMID 35156780]; FCHO1 (IntAct) [PMID 35156780]; FCHO2 (IntAct) [PMID 36012204]; FCHSD2 (IntAct) [PMID 36012204]; FDPS (IntAct) [PMID 36012204]; FDXR (IntAct) [PMID 36012204].
CFTR interacts with FEN1 (IntAct) [PMID 31324722, 36012204]; FERMT2 (IntAct) [PMID 36012204]; FGB (IntAct) [PMID 31324722]; FGD5 (IntAct) [PMID 35156780]; FGL2 (IntAct) [PMID 35156780]; FH (IntAct) [PMID 26618866, 36012204]; FHL1 (IntAct/BioGRID) [PMID 26618866, 36012204]; FHL2 (IntAct/BioGRID) [PMID 26618866, 31324722, 35156780]; FHL3 (IntAct) [PMID 36012204]; FIBP (IntAct) [PMID 36012204]; FIGNL1 (IntAct) [PMID 26618866]; FKBP15 (IntAct) [PMID 36012204]; FKBP1A (IntAct) [PMID 36012204]; FKBP3 (IntAct) [PMID 36012204]; FKBP4 (IntAct) [PMID 36012204]; FKBP6 (IntAct) [PMID 35156780]; FKBP7 (IntAct) [PMID 35156780]; FKBP8 (IntAct/BioGRID) [PMID 26618866, 31324722, 36012204]; FLAD1 (IntAct) [PMID 36012204]; FLG2 (IntAct/BioGRID) [PMID 26618866, 31324722, 36012204]; FLII (IntAct/BioGRID) [PMID 26618866, 29924966, 31324722, 36012204]; FLNA (IntAct) [PMID 29924966, 36012204]; FLNB (IntAct/BioGRID) [PMID 26618866, 29924966, 36012204]; FLNC (IntAct) [PMID 29924966, 36012204]; FLOT1 (IntAct) [PMID 29924966, 36012204].
CFTR interacts with FLOT2 (IntAct/BioGRID) [PMID 17110338, 29924966, 36012204]; FLVCR1 (IntAct) [PMID 36012204]; FMN2 (IntAct) [PMID 36012204]; FMOD (IntAct) [PMID 35156780]; FMR1 (IntAct) [PMID 36012204]; FN1 (IntAct) [PMID 29924966]; FNBP1 (IntAct) [PMID 36012204]; FNDC3A (IntAct) [PMID 36012204]; FNIP1 (IntAct) [PMID 35156780]; FNTA (IntAct) [PMID 35156780]; FOXRED1 (IntAct) [PMID 36012204]; FRG1 (IntAct) [PMID 31324722]; FRS2 (IntAct) [PMID 36012204]; FRYL (IntAct) [PMID 36012204]; FSCN1 (IntAct/BioGRID) [PMID 26618866, 29924966]; FTH1 (IntAct/BioGRID) [PMID 26618866]; FTSJ1 (IntAct) [PMID 36012204]; FTSJ3 (IntAct) [PMID 36012204]; FUBP1 (IntAct) [PMID 36012204]; FUBP3 (IntAct) [PMID 36012204]; FUS (IntAct) [PMID 36012204]; FXR1 (IntAct) [PMID 36012204]; FXR2 (IntAct) [PMID 36012204]; FYCO1 (IntAct) [PMID 36012204]; FYN (IntAct) [PMID 36012204].
CFTR interacts with FYTTD1 (IntAct) [PMID 36012204]; FZR1 (IntAct) [PMID 26618866]; G3BP1 (IntAct) [PMID 31324722, 36012204]; G3BP2 (IntAct) [PMID 36012204]; G6PD (IntAct) [PMID 36012204]; GAB1 (IntAct) [PMID 36012204]; GABRG2 (IntAct) [PMID 35156780]; GADD45B (IntAct) [PMID 35156780]; GALK1 (IntAct/BioGRID) [PMID 26618866, 36012204]; GANAB (IntAct/BioGRID) [PMID 26618866, 29924966, 36012204]; GAPDH (IntAct) [PMID 29924966, 36012204]; GAPVD1 (IntAct) [PMID 36012204]; GAREM1 (IntAct) [PMID 35156780]; GARS1 (IntAct/BioGRID) [PMID 26618866, 36012204]; GART (IntAct) [PMID 26618866, 36012204]; GATB (IntAct) [PMID 36012204]; GATD3 (IntAct) [PMID 36012204]; GBF1 (IntAct) [PMID 36012204]; GBP1 (IntAct) [PMID 29924966]; GCA (IntAct) [PMID 36012204]; GCAT (IntAct) [PMID 36012204]; GCC1 (IntAct) [PMID 36012204]; GCC2 (IntAct) [PMID 36012204]; GCDH (IntAct/BioGRID) [PMID 26618866, 36012204]; GCKR (IntAct) [PMID 35156780].
CFTR interacts with GCLM (IntAct) [PMID 35156780]; GCN1 (IntAct) [PMID 31324722, 36012204]; GDAP2 (IntAct) [PMID 35156780]; GDI1 (IntAct/BioGRID) [PMID 26618866, 29924966, 36012204]; GDI2 (IntAct/BioGRID) [PMID 26618866, 36012204]; GEMIN4 (IntAct) [PMID 36012204]; GEMIN5 (IntAct) [PMID 36012204]; GET3 (IntAct) [PMID 31324722]; GFM1 (IntAct) [PMID 36012204]; GFPT1 (IntAct/BioGRID) [PMID 26618866, 36012204]; GFPT2 (IntAct) [PMID 26618866]; GGA1 (IntAct) [PMID 35156780, 36012204]; GGA3 (IntAct) [PMID 36012204]; GGCT (IntAct/BioGRID) [PMID 26618866]; GGT7 (IntAct) [PMID 36012204]; GHDC (IntAct) [PMID 36012204]; GIGYF2 (IntAct) [PMID 36012204]; GIMAP4 (IntAct) [PMID 35156780]; GINM1 (IntAct) [PMID 35156780]; GINS3 (IntAct) [PMID 35156780]; GIPC1 (IntAct) [PMID 36012204]; GIT1 (IntAct) [PMID 36012204]; GJA1 (IntAct) [PMID 36012204]; GK (IntAct) [PMID 36012204]; GLE1 (IntAct) [PMID 36012204].
CFTR interacts with GLI1 (BioGRID) [PMID 17110338]; GLMN (IntAct) [PMID 36012204]; GLO1 (IntAct/BioGRID) [PMID 26618866, 29924966, 36012204]; GLOD4 (IntAct) [PMID 36012204]; GLRX3 (IntAct) [PMID 36012204]; GLS (IntAct) [PMID 26618866, 36012204]; GLT8D1 (IntAct) [PMID 36012204]; GLUD1 (IntAct) [PMID 26618866, 36012204]; GMPPA (IntAct/BioGRID) [PMID 26618866]; GMPS (IntAct) [PMID 36012204]; GNA11 (IntAct/BioGRID) [PMID 17110338, 26618866, 36012204]; GNA13 (IntAct) [PMID 36012204]; GNAI1 (IntAct) [PMID 36012204]; GNAI2 (IntAct/BioGRID) [PMID 17110338, 26618866, 29924966, 36012204]; GNAI3 (IntAct) [PMID 26618866, 36012204]; GNAQ (IntAct) [PMID 36012204]; GNAS (IntAct) [PMID 29924966, 35156780, 36012204]; GNAZ (IntAct) [PMID 35156780]; GNB1 (IntAct) [PMID 29924966, 31324722]; GNB2 (IntAct) [PMID 29924966, 31324722, 35156780, 36012204]; GNG12 (IntAct) [PMID 29924966]; GNL1 (IntAct) [PMID 36012204]; GNL2 (IntAct) [PMID 36012204]; GNL3 (IntAct) [PMID 36012204]; GNPDA1 (IntAct) [PMID 36012204].
CFTR interacts with GOLGA2 (IntAct) [PMID 36012204]; GOLGA3 (IntAct) [PMID 36012204]; GOLGA4 (IntAct) [PMID 36012204]; GOLGA5 (IntAct) [PMID 36012204]; GOLGA7 (IntAct) [PMID 36012204]; GOLGB1 (IntAct) [PMID 36012204]; GOLM1 (IntAct) [PMID 26618866]; GOPC (IntAct/BioGRID/HPRD) [PMID 9843494, 11707463, 12471024, 28360110, 31324722, 36012204]; GORASP2 (IntAct) [PMID 21884936, 36012204]; GOSR1 (IntAct) [PMID 36012204]; GOSR2 (IntAct) [PMID 36012204]; GOT2 (IntAct) [PMID 29924966, 36012204]; GPAT3 (IntAct) [PMID 36012204]; GPAT4 (IntAct) [PMID 36012204]; GPATCH4 (IntAct) [PMID 36012204]; GPD2 (IntAct) [PMID 36012204]; GPHN (IntAct) [PMID 36012204]; GPI (IntAct/BioGRID) [PMID 26618866, 36012204]; GPN3 (IntAct) [PMID 26618866]; GPR89B (IntAct) [PMID 36012204]; GPRASP2 (IntAct) [PMID 36012204]; GPRC5A (IntAct/BioGRID) [PMID 26618866, 29924966]; GPRC5C (IntAct) [PMID 36012204]; GPRIN1 (IntAct) [PMID 36012204]; GPS1 (IntAct) [PMID 36012204].
CFTR interacts with GPX1 (IntAct) [PMID 35156780, 36012204]; GPX8 (IntAct) [PMID 36012204]; GRB2 (IntAct) [PMID 36012204]; GRIPAP1 (IntAct) [PMID 36012204]; GRK2 (IntAct) [PMID 36012204]; GRN (IntAct/BioGRID) [PMID 17110338, 26618866, 29924966, 31324722]; GRPEL1 (IntAct/BioGRID) [PMID 26618866, 31324722, 36012204]; GRSF1 (IntAct) [PMID 36012204]; GRWD1 (IntAct) [PMID 36012204]; GSDMA (IntAct/BioGRID) [PMID 26618866]; GSDMD (IntAct) [PMID 26618866]; GSDME (IntAct) [PMID 35156780]; GSK3A (IntAct) [PMID 36012204]; GSK3B (IntAct) [PMID 36012204]; GSN (IntAct/BioGRID) [PMID 26618866, 29924966]; GSPT1 (IntAct) [PMID 36012204]; GSR (IntAct) [PMID 36012204]; GSTK1 (IntAct) [PMID 36012204]; GSTM3 (IntAct) [PMID 29924966, 36012204]; GSTO1 (IntAct) [PMID 35156780]; GSTP1 (IntAct) [PMID 29924966, 36012204]; GSTT2 (IntAct) [PMID 35156780]; GSTT2B (IntAct) [PMID 35156780]; GSTZ1 (IntAct) [PMID 29924966]; GTF2F1 (IntAct) [PMID 35156780].
CFTR interacts with GTF2I (IntAct) [PMID 36012204]; GTF3C3 (IntAct) [PMID 36012204]; GTF3C4 (IntAct) [PMID 36012204]; GTF3C5 (IntAct) [PMID 36012204]; GTPBP1 (IntAct) [PMID 36012204]; GTPBP10 (IntAct) [PMID 36012204]; GTPBP4 (IntAct) [PMID 36012204]; GYS1 (IntAct) [PMID 26618866, 31324722, 36012204]; H1-10 (IntAct/BioGRID) [PMID 26618866, 29924966]; H1-2 (IntAct) [PMID 36012204]; H1-5 (IntAct) [PMID 29924966]; H2AC14 (IntAct) [PMID 36012204]; H2AZ2 (IntAct) [PMID 36012204]; H2BC10 (IntAct) [PMID 35156780]; H2BC13 (IntAct) [PMID 36012204]; H2BC4 (IntAct) [PMID 35156780]; H2BC6 (IntAct) [PMID 35156780]; H2BC7 (IntAct) [PMID 35156780]; H2BC8 (IntAct) [PMID 35156780]; H3C13 (IntAct) [PMID 36012204]; H3C14 (IntAct) [PMID 36012204]; H3C15 (IntAct) [PMID 36012204]; H4C1 (IntAct) [PMID 29924966, 36012204]; H4C11 (IntAct) [PMID 29924966, 36012204]; H4C12 (IntAct) [PMID 29924966, 36012204].
CFTR interacts with H4C13 (IntAct) [PMID 29924966, 36012204]; H4C14 (IntAct) [PMID 29924966, 36012204]; H4C15 (IntAct) [PMID 29924966, 36012204]; H4C16 (IntAct) [PMID 29924966, 36012204]; H4C2 (IntAct) [PMID 29924966, 36012204]; H4C3 (IntAct) [PMID 29924966, 36012204]; H4C4 (IntAct) [PMID 29924966, 36012204]; H4C5 (IntAct) [PMID 29924966, 36012204]; H4C6 (IntAct) [PMID 29924966, 36012204]; H4C8 (IntAct) [PMID 29924966, 36012204]; H4C9 (IntAct) [PMID 29924966, 36012204]; HACD2 (IntAct) [PMID 29924966]; HACD3 (IntAct/BioGRID) [PMID 17110338, 26618866, 29924966, 31324722, 36012204]; HACL1 (IntAct) [PMID 35156780]; HADHA (IntAct) [PMID 36012204]; HADHB (IntAct) [PMID 29924966, 36012204]; HARS2 (IntAct) [PMID 36012204]; HAT1 (IntAct) [PMID 36012204]; HAUS4 (IntAct) [PMID 35156780]; HAUS5 (IntAct) [PMID 36012204]; HAUS6 (IntAct) [PMID 36012204]; HAUS7 (IntAct) [PMID 36012204]; HAUS8 (IntAct) [PMID 26618866, 36012204]; HAX1 (IntAct/BioGRID) [PMID 17110338, 26618866, 36012204]; HBG2 (IntAct) [PMID 31324722].
CFTR interacts with HBS1L (IntAct) [PMID 36012204]; HCCS (IntAct) [PMID 36012204]; HCFC1 (IntAct) [PMID 36012204]; HCLS1 (IntAct) [PMID 17110338]; HDAC1 (IntAct) [PMID 36012204]; HDAC2 (IntAct/BioGRID) [PMID 26618866, 36012204]; HDAC6 (BioGRID) [PMID 14675537, 22069321, 31501480]; HDDC3 (IntAct) [PMID 35156780]; HDHD5 (IntAct) [PMID 36012204]; HDLBP (IntAct) [PMID 36012204]; HEATR1 (IntAct) [PMID 36012204]; HEATR5A (IntAct) [PMID 35156780]; HECTD1 (IntAct) [PMID 36012204]; HELLS (IntAct) [PMID 36012204]; HELZ (IntAct) [PMID 36012204]; HERC2 (IntAct) [PMID 36012204]; HERPUD1 (IntAct) [PMID 36012204]; HEXIM1 (IntAct) [PMID 36012204]; HEYL (IntAct) [PMID 35156780]; HGS (IntAct) [PMID 36012204]; HHIPL2 (IntAct) [PMID 35156780]; HINT1 (IntAct) [PMID 29924966, 36012204]; HINT2 (IntAct) [PMID 35156780]; HIP1 (IntAct) [PMID 36012204]; HIP1R (IntAct) [PMID 36012204].
CFTR interacts with HK1 (IntAct) [PMID 35156780, 36012204]; HK2 (IntAct) [PMID 36012204]; HLA-A (IntAct) [PMID 36012204]; HLA-B (IntAct) [PMID 36012204]; HLA-C (IntAct) [PMID 36012204]; HLA-E (IntAct/BioGRID) [PMID 26618866]; HLA-F (IntAct/BioGRID) [PMID 26618866]; HLTF (IntAct) [PMID 36012204]; HM13 (IntAct) [PMID 36012204]; HMGB1 (IntAct) [PMID 29924966]; HMGB2 (IntAct) [PMID 29924966]; HMMR (IntAct) [PMID 35156780, 36012204]; HMOX2 (IntAct) [PMID 36012204]; HNMT (IntAct) [PMID 35156780]; HNRNPA0 (IntAct) [PMID 36012204]; HNRNPA1 (IntAct) [PMID 29924966, 36012204]; HNRNPA2B1 (IntAct) [PMID 29924966, 31324722, 36012204]; HNRNPA3 (IntAct) [PMID 36012204]; HNRNPAB (IntAct) [PMID 36012204]; HNRNPC (IntAct/BioGRID) [PMID 26618866, 29924966, 31324722, 36012204]; HNRNPD (IntAct) [PMID 31324722, 36012204]; HNRNPDL (IntAct) [PMID 29924966, 36012204]; HNRNPF (IntAct) [PMID 29924966, 31324722, 36012204]; HNRNPH1 (IntAct) [PMID 29924966, 31324722, 36012204]; HNRNPH2 (IntAct) [PMID 31324722, 36012204].
CFTR interacts with HNRNPH3 (IntAct) [PMID 31324722, 36012204]; HNRNPK (IntAct) [PMID 29924966, 31324722, 36012204]; HNRNPL (IntAct) [PMID 29924966, 31324722, 36012204]; HNRNPM (IntAct/BioGRID) [PMID 26618866, 29924966, 36012204]; HNRNPR (IntAct) [PMID 36012204]; HNRNPU (IntAct) [PMID 29924966, 36012204]; HNRNPUL1 (IntAct/BioGRID) [PMID 26618866]; HNRNPUL2 (IntAct) [PMID 36012204]; HOMER1 (IntAct) [PMID 36012204]; HOMER3 (IntAct) [PMID 35156780]; HOOK1 (IntAct) [PMID 36012204]; HOOK2 (IntAct) [PMID 26618866]; HOOK3 (IntAct) [PMID 36012204]; HOXD13 (IntAct) [PMID 36012204]; HP1BP3 (IntAct) [PMID 36012204]; HPRT1 (IntAct) [PMID 29924966, 36012204]; HPX (IntAct/BioGRID) [PMID 26618866]; HRNR (IntAct/BioGRID) [PMID 26618866, 36012204]; HSD17B10 (IntAct) [PMID 36012204]; HSD17B12 (IntAct/BioGRID) [PMID 26618866, 36012204]; HSD17B2 (IntAct) [PMID 35156780]; HSD17B4 (IntAct/BioGRID) [PMID 26618866, 36012204]; HSDL2 (IntAct) [PMID 36012204]; HSP90AA1 (IntAct/BioGRID) [PMID 10982807, 17110338, 17272822, 18556464, 29924966, 36012204]; HSP90AB1 (IntAct/BioGRID) [PMID 17110338, 29924966, 36012204].
CFTR interacts with HSP90AB2P (IntAct) [PMID 29924966, 36012204]; HSP90AB4P (IntAct) [PMID 36012204]; HSP90B1 (IntAct/BioGRID) [PMID 26618866, 29924966, 36012204]; HSP90B3P (BioGRID) [PMID 26618866]; HSPA12A (IntAct) [PMID 36012204]; HSPA14 (IntAct) [PMID 35156780]; HSPA1A (IntAct/BioGRID) [PMID 17110338, 22038833, 26618866]; HSPA1B (IntAct/BioGRID) [PMID 17110338, 22038833, 26618866]; HSPA1L (IntAct/BioGRID) [PMID 17110338]; HSPA2 (IntAct/BioGRID) [PMID 17110338, 31324722]; HSPA4 (IntAct/BioGRID) [PMID 17272822, 18556464, 18716059, 19098309, 26618866, 36012204]; HSPA4L (IntAct/BioGRID) [PMID 26618866, 36012204]; HSPA5 (IntAct/BioGRID) [PMID 17110338, 22038833, 26618866, 29924966, 36012204]; HSPA6 (IntAct/BioGRID) [PMID 17110338, 36012204]; HSPA7 (IntAct/BioGRID) [PMID 17110338, 26618866]; HSPA8 (IntAct/BioGRID) [PMID 10075921, 10666020, 10982807, 11146634, 15611333, 16857740 and 7 more]; HSPA9 (IntAct/BioGRID) [PMID 17110338, 26618866, 29924966, 36012204]; HSPB1 (IntAct/BioGRID) [PMID 17110338, 23155000, 26618866, 26627832, 29924966, 36012204]; HSPB2 (BioGRID) [PMID 23155000]; HSPB8 (IntAct) [PMID 26618866]; HSPBP1 (IntAct) [PMID 26618866, 36012204]; HSPD1 (IntAct/BioGRID) [PMID 17110338, 26618866, 29924966, 35156780, 36012204]; HSPE1 (IntAct/BioGRID) [PMID 26618866, 29924966, 36012204]; HSPH1 (IntAct/BioGRID) [PMID 17110338, 26618866, 36012204]; HTATIP2 (IntAct) [PMID 35156780].
CFTR interacts with HTATSF1 (IntAct) [PMID 36012204]; HTR1A (BioGRID) [PMID 17110338]; HUWE1 (IntAct/BioGRID) [PMID 26618866, 36012204]; HYOU1 (IntAct/BioGRID) [PMID 26618866, 29924966, 36012204]; IARS1 (IntAct/BioGRID) [PMID 26618866, 36012204]; IARS2 (IntAct) [PMID 36012204]; ICAM1 (IntAct/BioGRID) [PMID 26618866]; IDE (IntAct) [PMID 36012204]; IDH2 (IntAct/BioGRID) [PMID 26618866, 36012204]; IDH3A (IntAct/BioGRID) [PMID 26618866, 36012204]; IDH3B (IntAct/BioGRID) [PMID 26618866, 36012204]; IDH3G (IntAct) [PMID 36012204]; IFNGR1 (IntAct) [PMID 36012204]; IGBP1 (IntAct) [PMID 36012204]; IGF1R (IntAct) [PMID 36012204]; IGF2BP1 (IntAct) [PMID 36012204]; IGF2BP2 (IntAct/BioGRID) [PMID 26618866, 29924966, 36012204]; IGF2BP3 (IntAct/BioGRID) [PMID 26618866, 31324722, 36012204]; IGF2R (IntAct) [PMID 36012204]; IGHG1 (IntAct) [PMID 29924966]; IGHG3 (IntAct) [PMID 29924966]; IGHV1-46 (IntAct) [PMID 29924966]; IGKC (IntAct) [PMID 29924966]; IGKV1-17 (IntAct) [PMID 29924966]; IGKV3-11 (IntAct) [PMID 29924966].
CFTR interacts with IGKV3-20 (IntAct) [PMID 29924966]; IGLL5 (IntAct) [PMID 29924966]; IGLV1-40 (IntAct) [PMID 29924966]; IGLV3-19 (IntAct) [PMID 29924966]; IGLV3-21 (IntAct) [PMID 29924966]; IGSF3 (IntAct) [PMID 36012204]; IKBKG (IntAct) [PMID 36012204]; IKZF2 (IntAct) [PMID 35156780]; IL12RB1 (IntAct) [PMID 35156780]; IL13 (IntAct) [PMID 35156780]; IL1R2 (IntAct/BioGRID) [PMID 26618866]; IL1RAPL1 (IntAct/BioGRID) [PMID 17110338]; IL1RL1 (IntAct) [PMID 36012204]; IL36A (IntAct) [PMID 35156780]; ILF2 (IntAct) [PMID 31324722, 36012204]; ILF3 (IntAct) [PMID 29924966, 36012204]; ILK (IntAct) [PMID 31324722, 36012204]; ILKAP (IntAct) [PMID 36012204]; ILVBL (IntAct) [PMID 26618866, 36012204]; IMMT (IntAct/BioGRID) [PMID 26618866, 31324722, 36012204]; IMP4 (IntAct) [PMID 36012204]; IMPDH2 (IntAct/BioGRID) [PMID 26618866, 36012204]; INA (IntAct) [PMID 36012204]; INHBA (IntAct) [PMID 35156780]; INIP (IntAct) [PMID 35156780].
CFTR interacts with INPP5K (IntAct) [PMID 26618866]; INPPL1 (IntAct) [PMID 36012204]; INSR (IntAct) [PMID 36012204]; INTS1 (IntAct) [PMID 36012204]; INTU (IntAct) [PMID 35156780]; IP6K1 (IntAct) [PMID 36012204]; IPO11 (IntAct/BioGRID) [PMID 17110338, 26618866, 36012204]; IPO4 (IntAct/BioGRID) [PMID 26618866, 36012204]; IPO5 (IntAct/BioGRID) [PMID 17110338, 29924966, 31324722, 36012204]; IPO7 (IntAct/BioGRID) [PMID 17110338, 26618866, 36012204]; IPO8 (IntAct/BioGRID) [PMID 26618866, 36012204]; IPO9 (IntAct/BioGRID) [PMID 17110338, 26618866, 29924966, 36012204]; IQGAP1 (IntAct) [PMID 29924966, 36012204]; IQGAP2 (IntAct) [PMID 36012204]; IQGAP3 (IntAct/BioGRID) [PMID 26618866, 36012204]; IQSEC1 (IntAct) [PMID 36012204]; IQUB (IntAct) [PMID 35156780]; IRAK1 (IntAct) [PMID 36012204]; IRS4 (IntAct/BioGRID) [PMID 26618866, 36012204]; ISG15 (IntAct/BioGRID) [PMID 26618866]; ISOC1 (IntAct) [PMID 35156780]; IST1 (IntAct) [PMID 36012204]; ISYNA1 (IntAct) [PMID 29924966, 36012204]; ITCH (IntAct/BioGRID) [PMID 26618866, 29924966, 36012204]; ITGA2 (IntAct/BioGRID) [PMID 26618866, 36012204].